# iris stroma

Organism: Danio rerio
Source: ZFIN single-gene phenotypes, by affected structure or process
Aspect: zebrafish anatomy

Portion of the iris which contains  bundles of fibers, most of which are oriented radially around the pupil. The stroma is innervated by the iris blood vessels and develops from the periocular mesenchyme.

Genes whose perturbation gives this phenotype (4):
- myoc (myocilin): (absent) myoc<ucl2/ucl2> (AB) ZDB-PUB-210213-9
- pitx2 (paired-like homeodomain 2): (morphology) pitx2<mw709/mw709> ZDB-PUB-180306-7
- bs: (silver iridophore absent) bs<two22/two22> ZDB-PUB-130605-17
- pk: (silver iridophore absent) pk<two19/two19> ZDB-PUB-130605-17

Identifier: ZFA:0005569
Parent terms: is a anatomical entity; is a portion of tissue; part of iris
